Cdc73/Paf1 complex
Homo sapiens, Harmonizome dataset GO Cellular Component Annotations 2025

A multiprotein complex that associates with RNA polymerase II and general RNA polymerase II transcription factor complexes and may be involved in both transcriptional initiation and elongation. In Saccharomyces the complex contains Paf1p, Cdc73p, Ctr9p, Rtf1p, and Leo1p. (Gene Ontology, GO_0016593)

Link: http://amigo.geneontology.org/amigo/term/GO:0016593
Set type: cellular component
Association: gene-cellular component associations from curated gene annotations
Measurement: association by literature curation

Genes (7):
CDC73 CTR9 LEO1 PAF1 PEX2 RTF1 SKIC8
